Organism: Homo sapiens
Source: Human Phenotype Ontology gene annotations

Genes with this phenotype in their diseases (8):
- TRIM33 (tripartite motif containing 33): Dislocation of the hip-dysmorphism syndrome (ORPHA:2412, frequent)
- RECQL (RecQ like helicase): RECON progeroid syndrome (OMIM:620370, 3/3)
- NFIX (nuclear factor I X): Marshall-Smith syndrome (OMIM:602535, 28/28)
- HRAS (HRas proto-oncogene, GTPase): large congenital melanocytic nevus (OMIM:137550)
- NRAS (NRAS proto-oncogene, GTPase): large congenital melanocytic nevus (OMIM:137550)
- COLEC11 (collectin subfamily member 11): 3MC syndrome 2 (OMIM:265050)
- PEX19 (peroxisomal biogenesis factor 19): peroxisome biogenesis disorder 12A (Zellweger) (OMIM:614886, 1/1)
- EFEMP2 (EGF-like fibulin extracellular matrix protein 2): cutis laxa, autosomal recessive, type 1B (OMIM:614437)

Phenotype: Prominence of the premaxilla
Prominent positioning of the premaxilla in relation to the rest of the maxilla, the facial skeleton, or mandible. Not necessarily caused by an increase in size (hypertrophy of) the premaxilla.
Identifier: HP:0010759
Synonyms: Anterior position of the premaxilla; Anterior position of the primary palate bone; Premaxillary bone excess; Prominence of the intermaxillary bone; Prominence of the primary palate bone; Prominent premaxilla
Parent terms: is a Abnormality of the premaxilla
